Organism: Homo sapiens
Source: Enrichr library Virus-Host PPI P-HIPSTer 2020
Set type: human proteins that interact, or are predicted to interact, with a virus or viral protein
Resource: http://phipster.org/

Genes (36):
STAT1, ATM, SFN, TERF1, CTNNB1, NUDT15, TARS1, MSN, RAD23B, UBC, YWHAQ, CDK2, GRB2, RBL1, SRC, VCP, YWHAB, EZR, SQSTM1, BRCA1, SUMO2, RBL2, TUBB, RB1, SUMO1,
STAT3, UBD, YWHAZ, YWHAE, YWHAG, APP, TERF2, YWHAH, CSNK2A1, NUDT1, ELAVL1

Gene list: Vaccinia virus contains mutT-like motif of NTP-phosphohydrolase for DNA repair (gene: D10R)
